Organism: Homo sapiens
Source: miEAA, MNDR precursor

microRNAs (2):
- hsa-mir-17
- hsa-mir-20a

microRNA set: Carcinoma salivary adenoid cystic
